# HCG18 (HLA complex group 18)

Organism: Homo sapiens
Source: LncTarD

Positively regulated targets (5):
- CCND1 (cyclin D1): Nasopharynx carcinoma, ceRNA(miR-140), WNT/beta-catenin signaling pathway(+);cancer progression(+); PMID 31841193
- FGFR1 (fibroblast growth factor receptor 1): Laryngeal squamous cell carcinoma, ceRNA(miR-133b), cell migration(+);cell invasion(+);cell invasion(+); PMID 34878161
- MTDH (metadherin): Colorectal cancer, ceRNA(miR-1271), cell growth(+);cell invasion(+); PMID 31854468
- NOTCH1 (notch receptor 1): Osteoporosis, ceRNA(miR-30a-5p), cell differentiation(-); Urinary bladder cancer, ceRNA(miR-34c-5p), cell proliferation(+);cell migration(+); PMID 33176682, 30426533
- PPP2R2A (protein phosphatase 2 regulatory subunit Balpha): Papillary thyroid carcinoma, ceRNA(miR-106a-5p), cell viability(-);cell migration(-);cell invasion(-);epithelial to mesenchymal transition(-);apoptosis process(+); PMID 33798913
